Set: HCC2450
Species: Homo sapiens
Database: Enrichr library DepMap CRISPR GeneDependency CellLines 2023
Set type: genes whose CRISPR knockout reduces the fitness of a cancer cell line
Resource: https://depmap.org/

Genes (387):
PRUNE1, ELMO2, DDA1, ATP23, ITGB5, CAMLG, MON2, GPX8, DCTN1, MALL, MANF, EMC6, MRPL58, ZNRD2, MRPS2, BRAT1, KCNJ9, FBXW7, HSD17B10, DPPA5, USP1, COX14, RAB6A, MPV17L2, STARD7,
VTI1B, MRPS35, FAM50B, CCDC43, PTBP1, IDH3A, GZMH, KMT5B, NDUFS2, TSPYL5, NDUFA8, BNIP3, ARHGAP11A, SOCS3, ATP5PO, POTEH, COG2, UGT2B11, TWNK, COA3, PXN, HNRNPA2B1, SSBP3, UBA5, EARS2,
NUTM2A, MRPS6, WDR48, ENDOG, POLE4, UBR5, ARID2, ANKRD11, TPRKB, SLC2A1, ERBB2, COG7, MRPL51, KRAS, MRPS31, BIRC6, NTAN1, UBE2A, NISCH, METTL17, AARS2, ANAPC13, BCAR1, RFK, CSDE1,
CEP55, NFATC2IP, CYC1, LRRC37A2, OR4C46, CIRSR, CMIP, NUP58, FOSL1, NDUFA6, POLE3, CRYGD, PAK2, ASPM, POTEF, CHTF8, AGAP9, E2F3, XRCC2, TMEM167A, UFM1, OR4N2, TBL1XR1, DPY30, RNF123,
ASCC3, HUS1, HMGN1, MAPRE1, COXFA4, USE1, GART, KRTAP5-3, C9orf78, TCERG1, CNIH4, ZNF593, ZFP36L1, DNAJC13, MRPS7, ERBB3, CHTF18, MRPL23, ROCK2, MTRF1L, RRAGC, SLC4A7, MYO9B, UBA6, FLII,
NWD1, COPS7A, ATIC, YPEL1, METTL1, NDUFA3, SENP2, SCYL1, SP1, KIF2C, SLC25A38, RHOA, WDR73, LRRC37B, NUP35, MAP1LC3B, LRRC37A3, MMGT1, UBE2S, CLPX, ZNF730, TRIR, RAD54L2, INTS14, MRPL18,
DCP2, COA7, MRPS33, STAMBP, PRAMEF18, ADAT3, MTHFD1, HIGD2A, TOR2A, NSMCE1, IER3IP1, EMC4, KCTD10, GON4L, VCF2, PALB2, NUP188, COX4I1, RARS2, NACA2, NDUFC1, LGALS9B, FBXO41, NRDC, MZT2B,
FARS2, CDS2, GATAD2A, MICOS10, ATP5PF, ZDHHC18, TMEM242, RAB18, KIAA1143, SLC7A5, UXS1, PPP1R1A, FPGS, TIMM8A, MRPS25, CCDC137, UFL1, NDUFV1, CCDC144A, CA5A, MRPL22, HECTD1, ATP5ME, TRAPPC13, RGP1,
PRRC2A, NDUFA2, COG4, PRDX2, PRKAG1, PTAR1, OR6C6, PABIR1, MRPS17, SPTSSA, BARD1, FRG2C, PDE12, APEX2, RBM10, NPM3, KDM8, MRPS27, TEFM, SLC39A10, YME1L1, C1D, HAPSTR1, ALG5, VPS53,
LAMTOR1, RPUSD4, SUGP2, EAF1, PSMD9, NDUFA5, PC, PDCD5, ARHGEF7, HJV, KIF14, COA5, PTK2, MRPL50, WWTR1, PFAS, ATP5MG, PYURF, SOWAHC, FAF2, MATN1, DLST, SPECC1L, RNF40, GFM1,
IMMT, ATP5MC1, SPTLC2, ZNF217, PTTG1, NAMPT, C1QBP, MRPL47, QRSL1, MRPL28, MBTPS2, UNC50, ZNF273, HIKESHI, TRMT10C, NDUFB8, CNOT9, GOLGA6L6, SVBP, NXT1, ITGA5, GPATCH1, PIK3CA, STXBP3, NDUFA13,
UFC1, GOT2, THRAP3, NDUFAF4, NDUFA10, UMPS, CCDC51, YIPF5, VCPIP1, COIL, HEXIM1, PNISR, ADSS2, SDHB, PRORP, SLC3A2, EMC1, TUBB4B, ITGAV, MRPL3, DMAC1, PITRM1, IPPK, HSD17B12, WAPL,
CAD, NME2, NDUFB4, DHX30, YIPF3, NSUN4, ZNF91, ALX3, MRPL24, CTDNEP1, SETD2, HSD3B1, TMX2, PRKAR1A, NDE1, MRM2, UQCR10, ADAM11, MZT2A, STX4, USP18, RANBP1, HARS2, PIGH, UTP14A,
BAP1, KIF18B, FAM171A2, SCG5, VPS52, EIF5AL1, MRPL17, NDUFS1, ACACA, GSDMA, H2BC18, CSH2, OTUD5, PDS5A, OR8A1, ECSIT, TAF1D, PCNP, TKT, SCNM1, IMPDH2, DHX35, COX6B1, OR4K1, UQCRQ,
EXTL2, YAP1, OR7C2, ODR4, GTF2I, GABRA5, CIAO2A, ALG8, EPC1, COQ7, TXNRD1, LLPH, MTFMT, LGALS9, PIK3R4, WAC, KIFC1, ASH2L, VPS54, RHOF, POLR1G, RICTOR, PDZK1, VPS16, PDCL3,
LENG8, LST1, KLF16, PTPN1, CCNE1, SMIM3, DSCC1, BRCA1, AIFM1, EGLN1, VPS4A, NDUFV2
